Organism: Homo sapiens
Source: Harmonizome dataset TISSUES Text-mining Tissue Protein Expression Evidence Scores
Set type: tissue
Association: protein-tissue associations from automated text-mining of biomedical literature
Measurement: association by text-mining

Genes (1193):
TP53, KNG1, CASP3, ADCY2, AKT1, LRRC4, POLE2, BAX, MGMT, PTEN, PSENEN, MMP2, PROM1, TNFSF10, EGFR, GFAP, GNA15, GNA11, NGF, CCND1, HTR3A, BCL2L1, FN1, IL13RA2, DDX1,
MMP9, BIRC5, ANXA5, NES, CDKN2A, GJA1, FGF2, LRIG3, LRIG1, TOP1, RB1, JUN, PARP1, MYCN, STAT3, TNF, FASLG, GDNF, CASP8, CDK4, OPRM1, CADM3, PRKDC, DNMT3B, HSPA4,
HIF1A, MUC5B, JAG2, SRSF1, MDM2, NMB, CDKN1A, TNC, MTOR, CDK2, RFX1, CASP9, CHAT, BECN1, CALM1, P2RY2, TGFB1, SLC1A1, CALM3, CALM2, DNTT, ENO2, PNMA8A, PDC, IGF1,
PSMC6, SEBOX, KIF5B, PLAU, EGR1, H4C3, H4C2, H4C1, H4C6, H4C5, H4C4, H4C12, H4C11, H4C9, H4C8, H4C15, H4C14, NOTCH1, H4C13, H4C16, RBP3, HDAC9, GLB1, IL1B, MET,
GLI1, TNFRSF10B, VEGFA, CDK6, TPD52L2, ADRA2B, RAC3, RAC1, CNR1, RASSF4, FGF1, PCNA, TSPYL5, NMBR, PSEN1, DMXL1, BCAS1, CCN1, TFPI2, P2RX7, DDIT3, H2AX, GLUL, ADCY4, CRYAB,
NOTCH2, MAP2, CREB1, NTF3, CD44, MAG, CDC42, CCNB1, SRC, ADCY7, HPDL, CWC27, SCTR, HPD, TSPYL4, IGF1R, MAGEB18, NRL, FOS, IL13, SLC1A2, HRAS, EPHA2, CASP7, GTF3C5,
ADCY5, ADCY8, NFKBIA, DNAH8, NOTCH2NLA, OPN1LW, OPN1MW2, ADCY1, EPHB2, ADCY3, ADCY9, LRP1B, OPN1MW, DES, CCN3, COX8A, MDM4, SEPTIN7, MSI1, NGFR, INS, PTN, AIFM1, HSP90AA1, PLK1,
BCL2L12, MYC, DIS3L, FAAH, ABCF3, CEP350, ADCY10, TIMP1, PCDHGA10, XIAP, ACTG1, CAT, ARHGAP27, MAPK8, PTGS2, ASIC1, ADRA2C, IFNB1, BNIP3, NTRK3, ERCC1, NT5E, TNS1, RAD51, ADA,
TIMP2, IL6, BCAN, DRD2, IDH1, TSPO, ZC2HC1A, HSPA5, EPS8L1, ADRB1, PDGFB, MXD3, ADCY6, GNAT2, ING4, CAV1, TUBA1A, CDH2, BHLHE23, FOSL1, ASMT, BAD, PSEN2, S100B, SERPINE2,
ERG, FABP12, PDYN, TF, ACTB, BDNF, PDE6A, ABCG2, SYF2, TERT, GRK2, RHO, ZNF157, TGFB2, HGF, PTGIR, NCAM1, MAPK3, GRP, MCRIP2, CLTA, GRK6, HSPA8, TUBG2, MAPT,
PENK, ATF6B, GTPBP4, L1CAM, TXLNA, CALR, PRDM2, ZMYND10, ATM, BMI1, SST, SEC23IP, MIR184, FGFR1, OPRL1, SLC44A1, OTX2, MIIP, ABCC3, SHH, KCNQ3, MARK4, P2RY12, PTCH1, CACNA1H,
PYGO2, HSF1, EIF2AK3, YBX1, SOD2, PANX2, ATG5, SAMD3, LUC7L, MAP4, CTSB, IRS1, HMOX1, BCL2, MIR145, CNP, CC2D1B, CDKN1B, IFNA1, WEE1, UPF2, SSTR2, ABCB1, THBS1, TACR1,
AURKA, VCL, SLC1A3, KCNQ2, EGR4, MMP1, ABCC1, SLC7A5, JAK1, ABCF1, FLT1, APBB1, SOX21, CNTF, BCL2L11, HOXD10, PLA2G1B, IL2, KIF21B, GLIPR1, ANXA2, UPRT, CCDC8, ZFX, RASSF7,
TERF2IP, GSTA3, CCND3, GSTA4, UBE2J1, THRA, GSTA2, NAA50, MX2, MAP1LC3B, CACNA1G, GALC, ING1, GSTA1, APP, PPP2R5D, ST6GAL1, IGFBP2, OVCA2, SOX2, PPM1H, EPHA8, OXCT1, ID2, POMC,
MIR10B, TYRO3, CRHR1, FGF9, ST6GAL2, SLC8A2, CXCL12, PIKFYVE, ALB, ST7L, CDK1, RASSF1, ABCD3, PAX6, MMP14, RASSF5, GUCY2C, GEMIN7, MLST8, ZNF296, ANKHD1, FKBP7, NPR1, FKBP9, CCKBR,
IGFBP3, HSPA9, SAG, RICTOR, MAPK14, SYP, GAS1, BMP7, HIC1, CCND2, ERMN, NDUFA13, SMAD2, ZAR1, FKBP6, NRP1, BEX2, MBTPS1, KDR, RPSA, EDN3, TDG, ERBB2, IL1A, MBP,
LGI1, L3MBTL1, RPS6, FKBP3, HLA-B, NFE2L2, UGT8, PIEZO1, BEX1, RPS6KB1, MAGED4B, MAGED4, H3-7, NUCLEOLIN, ITGA2, ARL4D, ADARB2, H3-3B, H3-3A, ATRIP, PEG3, CDKN2B, LGALS7, AURKB, RASSF10,
TSN, AGT, ANXA4, SLC40A1, RNASEH2A, ACHE, TAC1, LGALS1, DDX43, ARR3, SLC18A3, EGFLAM, LDHB, LIX1, AEBP1, KSR2, CCN2, SART1, DNM2, FBXO17, BLZF1, CMKLR2, MAP1B, MTDH, SPAG1,
HSP90B1, SDHAF2, NDRG1, SP1, ADGRB3, NEURL1, CXADR, OPN1SW, HYOU1, CRX, GADD45A, LGI2, ITCH, MARCKS, PNOC, ZHX2, F2R, GRIK5, EDNRB, PTPRZ1, TRIM3, CAB39, HMGCR, UGCG, SMAD4,
ROCK1P1, DKK1, EXOSC5, PSD3, EFNB1, MIR137, JAK2, SLC5A6, GPX1, TARBP2, DPP4, EDNRA, NECTIN3, GAPDH, PRKCH, PDGFA, GCN1, TRIM47, IDH2, EPHB4, KCNH1, SEMA3G, ABCB10, LDHA, OSM,
XRCC6, RHOXF2, ACAT1, MGAM, C1R, EEF2, APBB2, SEMA3B, FKBP10, ADGRB2, STRN4, SLC1A5, MIR17, RD3, CITED4, NTRK1, TRHDE, PLP1, MDK, STAT1, FADD, PDE6G, NTS, DNASE1L3, CDC25C,
CAV2, ERBB3, CYSLTR2, LRIG2, CASP6, DRD3, OXCT2, S1PR2, LAMA2, SPP1, RPL5, ARL15, AXIN1, MIR19A, ROCK1, CXCR4, CREBZF, PREP, MAEA, DDX47, GPX5, CCL2, SSTR1, CETN3, GRK3,
CD4, GPX4, IRF1, HLA-A, APAF1, FANCD2, DLL1, ATRN, SAMD4A, KIF3C, UHRF2, SAMD9, KCNH3, ATP1B2, PDGFRA, CAMK2B, GSK3B, PRIMA1, B3GAT1, ATG7, HHIP, ICAM1, PTGDS, KCNA10, CAST,
KCNA1, SLC1A4, RCC1, AXL, PDCD5, EFL1, INSR, IGFBP4, FLT4, COL18A1, SMC4, FURIN, DECR1, ULK2, FAM107A, NTSR1, MMP12, CDC25A, RET, LGI4, ENTPD2, FKBP2, DFFB, CTPS2, PTPN3,
CLCN3, FOSB, TGFBR1, SARS1, HMGA2, CHPF, CAMK2G, DLEU2L, EEF2K, EFNA1, ADRB2, RAP2B, ZNF395, RAB1B, ENDOG, CTAGE1, DAP3, SLC67A1, ELAVL4, SAR1A, CARD17P, SMAD3, HK1, ARF3, SLC17A9,
MALL, CYP4B1, IGFBP1, CFHR3, MCC, PSPN, C9orf78, IL4, CHEK1, TMBIM6, RNF138, ESRRG, XBP1, GCH1, KIF1C, MAGEC2, ATIC, ELK1, TGFBR2, CDH1, ABCF2, PXN, MRAP, NAV3, PPM1D,
BAGE2, DYRK3, SERPINA2, SELENOW, BCCIP, ART1, PLG, EHD3, CHST15, ESR1, STYK1, GUCY1A1, EFEMP1, ELAVL1, DPP8, CADM4, MTR, PPP1R12A, CD46, UBA3, SNRNP200, BMP4, F3, TICAM2, E2F4,
NRP2, CYP1A1, SASH1, NME1, HSPA1A, LDLR, PTPRB, CCNE1, NOS2, SAE1, ETS1, AKT2, MMUT, DOCK1, ELAVL2, HINFP, FUS, MSI2, RCVRN, FERMT2, ABCB7, EPCAM, SMAD6, GTSE1, ZNF347,
CACYBP, TUBG1, ABCA12, CTNNA3, DRAM1, GDI2, SMO, PCGF2, BDP1, EMP3, NR2E1, SCNN1D, PGPEP1, ABCA7, ELN, SMPD3, KDM1A, FADS2, PPOX, MIRLET7C, CCNG2, CRH, MCM2, TALDO1, ABCE1,
CTNNA1, ASIC2, MYH10, MIR22, RCOR1, SHC1, PIP5K1A, NUTM1, PIK3CD, A4GALT, TNFRSF10A, RPS9, CNMD, MVP, LATS2, SDCBP, GRIN2D, ANOS1, SCNN1G, PRDX3, NR2E3, RPL11, SLC35B2, CNTFR, USP9X,
SCNN1A, LRP8, PIK3CB, ASPA, TPP2, PDGFRB, PARP15, IGFBP7, ACACB, UCN, TNFSF9, PLXNC1, UCN3, IFI44, NFATC3, MT1E, PDCD1LG2, MTA2, PHF6, SNCG, VSX2, SOCS3, MEIS1, IFT122, KLKB1,
MC1R, KLK15, UBQLN2, INPP5A, ROCK2, YWHAB, LATS1, MAML1, ARNT, ULBP1, TYR, SCO1, EP300, SWAP70, SNAI1, CAPNS1, BNIP3L, DUSP5, MME, FBLIM1, NEFL, GRM4, PTHLH, CRYAA, GRPR,
PAH, SERPINB1, ZCCHC7, EFNA4, GNAT1, KIF14, PHYH, FGF3, DRD4, MICB, PMM2, ABCA8, ACSS2, ATP13A2, TP73, MIR107, HNF4A, IGHV3-30, LASP1, ATF3, BRD4, PPP1R15A, S100A10, IKBKG, BACE1,
TARDBP, UBE4A, HSF2, ZFAT, CXCL3, MAP2K2, PCLAF, IL13RA1, H1-6, DAPK3, KIF4A, HNRNPF, KCNN3, DDX53, RPS8, IL4R, APH1A, DMBT1, APLP1, KIRREL2, STRADA, SLC44A2, ADAP1, PRAMEF6, MIR191,
POU6F1, TFAP2B, PLCB1, CAMK2A, CTSG, CHKA, SERPINA4, ADRA2A, B4GALNT1, PCDH10, KCNA2, CC2D1A, BMP5, KIFAP3, STX5, MCM4, ITGB8, GADD45B, EPHA3, ITGB6, TNFRSF12A, CACNB4, WNT10B, DHCR24, NCSTN,
ADSS2, PLPP3, TAC4, CAMK4, PDCL, ITGB7, HTATIP2, SLC29A4, RGS14, GPSM1, S100A6, MIR185, TFF2, CDKN1C, SLC1A7, MATR3, TFF1, EIF6, PRDX1, ANKRD23, CA9, NTN4, GGA3, FBXO2, PECR,
DMRTA1, FAXDC2, KCNH6, EIF2AK2, FABP9, CD74, UBE2C, SSTR5, PRKAR2B, ANTXR2, SUCLG2, KCNC1, SULT1A1, ID3, VEGFD, ULBP3, SYVN1, KRT31, PIAS3, ALDH1B1, RNH1, SZRD1, HOXB8, P2RY14, VSNL1,
ITGB4, MIR10A, S100A13, PTK2, RANBP3, XPR1, CYFIP2, KIRREL1, S100A2, LSS, LIMK2, AANAT, RACGAP1, MAPK7, HTRA2, MBD1, SLC29A2, EWSR1, MAP4K4, CAMK1, DEK, RGS8, SMAD7, FOXG1, ATP7A,
BLVRB, NPAT, HSP90AB1, SKP2, PML, PTMS, DEAF1, MAOA, CHRM2, ATF6, DPAGT1, PLCB4, ST8SIA6, BAG4, RARS1, GPR148, LDB3, RAD21, SLC11A2, SH3GL2, HOXB5, AKR1B10, MMP26, GMFB, PINX1,
RPTOR, EIF2AK4, POU3F4, KCNAB2, CTCFL, SLC6A6, KHDRBS3, GLI3, DCT, GRIN1, TRNAU1AP, SORT1, MAPK1, RBPJ, THOP1, KCNMA1, ULBP2, MLNR, CRTAM, PAX3, CAVIN1, DENR, ADAM19, CUX1, ATP6V0C,
HHAT, SERPINF2, PPIF, RELN, NEU2, CNTN6, SYN1, DBT, SLC1A6, GRIA2, CUTA, HIF3A, CDKN2D, SLC14A1, HPCA, GAP43, ARRB1, SRRM2, HDAC6, ERCC4, CHRM4, SDHD, F2RL1, CXCL2, UNG,
NFYA, NOVA2, DAAM1, BHLHE41, TTL, LAMC2, CFH, TAT, CLIC4, CDK5, EDN1, FKBP5, LRP4, GRIK4, WNK4, TUB, ILK, SLC38A5, SYN2, CYP20A1, PTAFR, RHBG, MYCL, POLI, SCN3A,
FCGRT, RGS19, FBLL1, KSR1, OTX1, P2RX2, LXN, PIGF, MECP2, E2F3, HMGB1, NAPEPLD, TYMS, CENPV, EPHA4, MMP16, HEY1, NDUFB11, MAP3K7, IRF2, GRM5, EIF4G2, PPP2CA, PIK3C3, MIR31,
PDZD2, MBTPS2, PANX1, SDC1, AQP4, GCLM, PTPA, NPPA, ITPR1, PPIA, ADNP, FOLR1, ULK1, CD82, BBS2, MARS1, BEND3, ZNF79, HMBS, ATF1, EPHA1, MIR210, RACK1, PDP1, VCAN,
CD177, RHD, MIR27B, SYN3, CASP2, FKBP4, NPY, DAP, CCNC, ITGB2, CANX, FOXM1, COA8, ACLY, ID4, SLC8A1, RGS16, KLK1, RAP1GAP, CD70, NCS1, NCOR1, ADRA1D, HMGB2, ETV4,
HDAC2, WFS1, WNT7A, NEU3, FGFR4, ADAM10, CNOT2, HOXB7, RGS7, NANOG, LRP5, BSG, MMEL1, GNRH2, NEO1, TGFA, RHCG, STMN1, SLC16A1, SCG5, ACR, WIF1, PMP22, HPSE2, DAZL,
GRIK1, TMSB4X, BMP6, HNRNPAB, CTNNB1, TNFSF13B, SFRP2, SATB1, ADSL, SLC25A3, TOP2A, GPC1, EPHA5, TFPI, CP, TRPC7, FKBP1A, BCKDHB, LEPR, LTBP3, PDSS1, SNHG12, ADAR, KLK8, SCN8A,
NPFF, TFAP2A, HOXB2, FECH, RHAG, AREG, CFLAR, SEMA3F, CYLD, KLK6, MAZ, ATP6V0A1, CSNK2A1, PISD, AKAP1, SLC7A11, SMPD1, ABCC4

Gene list: glioma cell line
